GO term: ribosomal subunit export from nucleus
Species: Arabidopsis thaliana
Database: Gene Ontology annotations
Description: The directed movement of a ribosomal subunit from the nucleus into the cytoplasm.
Identifier: GO:0000054
Synonyms: ribosomal subunit export from cell nucleus; ribosomal subunit export out of nucleus; ribosomal subunit transport from nucleus to cytoplasm; ribosomal subunit-nucleus export
Parent terms: is a ribosome localization; is a nuclear export; is a establishment of organelle localization; part of ribosome biogenesis
Child terms with annotated genes: ribosomal large subunit export from nucleus (11); ribosomal small subunit export from nucleus (10)
Aspect: biological process
Evidence codes: IBA biological aspect of ancestor

Genes annotated directly (2):
- eIF6A (Translation initiation factor IF6): involved in, IBA
- eIF6B (Translation initiation factor IF6): involved in, IBA

Further genes annotated to more specific terms (14):
PUM23, RID2, RAN4, RAN-1, MOS7, AT4G31520, AT3G49990, AT1G13160, RAN2, SAR1, XPO1B, RAN3, NMD3, XPO1A
